PMC3482945 F3
Homo sapiens, Enrichr library PFOCR Pathways 2023

Study: PMC3482945
Set type: genes read from a pathway figure of a published paper
Resource: https://pfocr.wikipathways.org/

Genes (16):
- SFN (stratifin)
- DGKZ (diacylglycerol kinase zeta)
- AOC3 (amine oxidase copper containing 3)
- PARM1 (prostate androgen-regulated mucin-like protein 1)
- MAOB (monoamine oxidase B)
- MTFR1 (mitochondrial fission regulator 1)
- FECH (ferrochelatase)
- SRM (spermidine synthase)
- ADIPOR2 (adiponectin receptor 2)
- MCCC2 (methylcrotonyl-CoA carboxylase subunit 2)
- NEK3 (NIMA related kinase 3)
- GATM (glycine amidinotransferase)
- STK35 (serine/threonine kinase 35)
- P4HB (prolyl 4-hydroxylase subunit beta)
- PHKA2 (phosphorylase kinase regulatory subunit alpha 2)
- OAT (ornithine aminotransferase)
